Set: USP53
Species: Homo sapiens
Database: Harmonizome dataset Pathway Commons Protein-Protein Interactions
Description: ubiquitin specific peptidase 53.  (NCBI Entrez Gene Database, 54532)
Link: http://www.ncbi.nlm.nih.gov/gene/54532
Set type: interacting protein
Association: protein-protein associations from low-throughput or high-throughput protein-protein interaction data
Measurement: association by data aggregation

Genes (23):
ARG1, AZGP1, BLMH, CASP14, CAT, CPNE7, CSTA, DDB2, DSG1, FLNC, GRB2, HCFC1, IREB2, KRT77, NECTIN2, PPP2R1B, PSMA6, RAD50, RPL26, TGM3, TRAF2, UBC, YAE1
